microRNA set: positive regulation of cell division (GO:0051781)
Species: Mus musculus
Database: miEAA, GO Annotations indirect mature

microRNAs (17):
mmu-miR-126a-3p, mmu-miR-126a-5p, mmu-miR-143-5p, mmu-miR-17-5p, mmu-miR-1912-3p, mmu-miR-210-3p, mmu-miR-26a-5p, mmu-miR-30e-5p, mmu-miR-344d-3p, mmu-miR-344e-3p, mmu-miR-410-3p, mmu-miR-425-5p, mmu-miR-669a-3-3p, mmu-miR-669a-3p, mmu-miR-669o-3p, mmu-miR-7b-5p, mmu-miR-9-5p
